# GOBP_PROSTAGLANDIN_TRANSPORT

Organism: Homo sapiens
Source: MSigDB 2026.2.Hs, GO biological process

prostaglandin transport

Members (23):
SLCO2A1, OXT, SLC22A2, LEP, SLC22A11, EDN1, MIF, SLC22A6, NOS2, SLC22A8, ABCC4, SLCO1B1, SLC22A7, SLCO2B1, ACSL4, P2RX4, SLC22A1, IL1B, TNFRSF11A, SLCO4A1, SLCO3A1, TNFSF11, PLA2G10

Exact source: GO:0015732
